Organism: Macaca mulatta
Source: Gene Ontology annotations
Aspect: molecular function
Evidence codes: IBA biological aspect of ancestor; IEA electronic annotation

Genes annotated directly (5):
- CDC20 (cell division cycle 20): enables, IBA
- CDC20B (cell division cycle 20B): enables, IBA
- ENTREP1 (endosomal transmembrane epsin interactor 1): enables, IEA; IBA
- FZR1 (fizzy and cell division cycle 20 related 1): enables, IBA
- PEX12 (peroxisomal biogenesis factor 12): enables, IBA; IEA

Genes annotated directly: enables, IEA (4):
- BTRC
- PIN1 (peptidylprolyl cis/trans isomerase, NIMA-interacting 1)
- RBCK1 (RANBP2-type and C3HC4-type zinc finger containing 1)
- TRIB3 (tribbles pseudokinase 3)

GO term: ubiquitin ligase activator activity
Binds to and increases the activity of a ubiquitin ligase.
Identifier: GO:1990757
Parent terms: is a ubiquitin-protein transferase activator activity
